# CEBPD

Organism: Homo sapiens
Source: Harmonizome dataset TRANSFAC Predicted Transcription Factor Targets
Set type: transcription factor
Association: target gene-transcription factor associations predicted using known transcription factor binding site motifs
Measurement: association by computational motif search

CCAAT/enhancer binding protein (C/EBP), delta. The protein encoded by this intronless gene is a bZIP transcription factor which can bind as a homodimer to certain DNA regulatory regions. It can also form heterodimers with the related protein CEBP-alpha. The encoded protein is important in the regulation of genes involved in immune and inflammatory responses, and may be involved in the regulation of genes associated with activation and/or differentiation of macrophages. The cytogenetic location of this locus has been reported as both 8p11 and 8q11. [provided by RefSeq, Sep 2010] (NCBI Entrez Gene Database, 1052)

Genes (1482):
A1BG, AADACL3, AARS1, AARSD1, ABCA5, ABHD12, ABL2, ABRAXAS2, ACACB, ACBD3, ACCS, ACP3, ACP5, ACSBG1, ACSF3, ACSM5, ACTL6A, ACTN1, ACTN4, ACTR3C, ACVR1C, ACVR2B, ACY3, ACYP1, ADA,
ADA2, ADAD2, ADAR, ADAT1, ADGRE3, ADNP2, ADSL, AFAP1L1, AFAP1L2, AGFG1, AGK, AGMAT, AGPAT1, AGTRAP, AHCTF1, AIFM1, AIP, AIRIM, AKR1A1, AKT3, ALAS1, ALPK1, AMPD1, ANAPC1, ANGPT2,
ANKLE1, ANKLE2, ANKMY2, ANKRD24, ANKRD26, ANKS1B, ANLN, ANO10, ANO8, AP3D1, AP4B1, APOBEC3F, APOC4, APOL2, APOM, APOOL, APRT, AQP11, AQP8, ARAP2, ARHGAP15, ARHGAP17, ARHGAP19, ARHGAP8, ARHGEF10L,
ARHGEF18, ARID3B, ARIH2, ARIH2OS, ARL10, ARL13B, ARL2, ARL6IP1, ARNT, ARPC1A, ARRDC4, ART1, AS3MT, ASB14, ASCC1, ASIP, ASMT, ATAD5, ATF7IP2, ATP13A1, ATP1A1, ATP5F1B, ATP5F1D, ATP5ME, ATP5MJ,
ATP6V0A4, ATXN2L, AVP, B4GALNT4, BABAM1, BAG4, BAG5, BAG6, BAK1, BANF1, BANP, BAZ1A, BBC3, BBS10, BCAT1, BEND7, BIN1, BIVM, BPTF, BRCA1, BRF2, BRME1, BRSK1, BRWD1, BSG,
BTBD9, C11orf86, C19orf33, C1GALT1C1, C1orf115, C1orf174, C1orf35, C20orf173, C22orf23, C3, C4orf36, C5AR1, C5orf24, C9orf152, CAB39, CACNA1G, CACNB1, CACNB2, CALD1, CALML6, CAMK2A, CAMK4, CAMSAP3, CAND2, CAPG,
CAPN2, CAPNS1, CAPRIN2, CAPZB, CARMIL2, CARNS1, CASC3, CASS4, CAST, CASTOR3P, CATIP, CBFA2T2, CBX5, CBY3, CCAR1, CCDC124, CCDC126, CCDC14, CCDC142, CCDC18, CCDC22, CCDC33, CCDC57, CCDC87, CCDC9,
CCL22, CCL26, CCL5, CCNC, CCNQP1, CCPG1, CCR9, CCT4, CCT8L2, CCZ1, CCZ1B, CD160, CD2, CD200, CD276, CD300LG, CD3D, CD70, CD79B, CDA, CDC23, CDC34, CDC42, CDCA7, CDK11A,
CDK11B, CDK12, CDK2AP1, CDKN1A, CDKN2D, CDR2L, CDT1, CEACAM19, CEBPG, CEMIP2, CENPH, CENPL, CERCAM, CERS1, CERS3, CFAP20, CFAP300, CFC1, CFD, CFLAR, CGAS, CGN, CHAMP1, CHCHD10, CHD8,
CHID1, CHSY1, CHTOP, CIAO3, CIBAR1, CLBA1, CLCC1, CLDN18, CLDN22, CLK1, CLK3, CLNS1A, CLPTM1, CLTC, CMAS, CMTM7, CNBD1, CNBD2, CNGB1, CNKSR3, CNN1, CNN2, CNOT4, COG4, COL5A3,
COLGALT1, COMMD6, COMMD7, COMTD1, COPS4, COPZ1, COQ5, COQ6, COQ9, CORO7, CORO7-PAM16, COX15, CPSF2, CRCT1, CRLF3, CRP, CRTC1, CRTC3, CSF3R, CSHL1, CSNK1E, CSNK1G2, CSRNP2, CSTB, CTDSP2,
CTHRC1, CTNNA3, CTNNBIP1, CTRB1, CTTN, CTU1, CXADR, CXorf58, CXorf66, CYB5R3, CYBRD1, CYP27A1, CYP2A13, CYP51A1, CYREN, DACT2, DAND5, DAZAP2, DBNL, DCAF4L1, DCPS, DCTN5, DDT, DDX21, DDX23,
DDX39A, DDX49, DEFB121, DENND2A, DFFA, DGKH, DGKZ, DHH, DHPS, DHX37, DIPK1B, DKK2, DLGAP4, DLK2, DMAC2L, DNAAF2, DNAH6, DNAJA3, DNAJB13, DNAJC15, DNASE2, DNHD1, DNM1L, DNMT1, DOP1B,
DOT1L, DPF2, DPH2, DPH6, DPYSL2, DR1, DRD1, DSN1, DTL, DTX2, DTYMK, DUS3L, DUSP18, DUSP19, DZANK1, DZIP3, EBF4, EBPL, ECE1, EDAR, EDEM2, EDRF1, EEF1E1, EFCAB9, EFL1,
EHD2, EIF1AX, EIF2D, EIF2S2, EIF3D, EIF3G, EIF3J, EIF4A3, EIF4E, EIF4G1, EIPR1, ELK4, ELOB, EMC4, ENG, EPHA1, EPHX3, EPOR, EPPIN-WFDC6, EPS8L1, ERAL1, ERCC3, ERCC6L2, ERICH4, ERVFRD-1,
ESR2, ETAA1, ETFA, ETFRF1, ETV7, EXD2, EXOSC10, F11R, F12, FAAH, FABP4, FABP7, FADD, FAIM, FAM107A, FAM161A, FAM161B, FAM167A, FAM177A1, FAM194C, FAM219A, FAM234A, FAM47B, FAM53C, FASN,
FASTKD5, FBF1, FBXL12, FBXO17, FBXO46, FBXO9, FBXW9, FCF1, FCGRT, FCHO1, FCRLA, FDX1, FER1L6, FGD1, FGFR1, FGL1, FIS1, FKBP1A, FKBP1B, FKBP8, FKBP9, FLAD1, FLCN, FLNA, FLT4,
FMO5, FNBP1L, FNBP4, FOXJ3, FPGS, FPR2, FREM1, FREM2, FRMD5, FUT5, FUT6, FZD5, GABARAP, GALK1, GAPDH, GAPDHS, GARRE1, GCDH, GCHFR, GCM2, GCNT2, GDE1, GEMIN8, GET1, GET3,
GFAP, GFER, GFUS, GGA1, GHDC, GHRH, GIGYF2, GINS1, GIP, GIPR, GJB1, GJB6, GLDC, GLI4, GLMP, GLS2, GMEB1, GNL1, GNL3L, GNLY, GOLGA2, GOLGA7B, GOLPH3, GOT2, GP6,
GPAM, GPATCH4, GPATCH8, GPD1, GPN3, GPR137, GPR84, GPX4, GPX7, GSG1, GSK3A, GSPT1, GSS, GTF2F2, GTF3A, GTF3C2, GTF3C3, GTF3C6, GTPBP3, GTSF1, GYS1, H2AC25, H2AZ2, H4C16, HAP1,
HAPLN2, HAUS4, HAVCR1, HCFC1R1, HCRT, HEATR1, HELB, HEMK2, HERC2, HERC5, HGF, HGH1, HID1, HIPK1, HIPK3, HIPK4, HK1, HMGCL, HMGN4, HMOX2, HNF1A, HNRNPA1L2, HNRNPC, HNRNPF, HNRNPL,
HOOK2, HORMAD1, HPD, HROB, HSCB, HSD17B11, HSD17B12, HSD17B3, HSD17B7, HSPA9, HTR3B, HTR3E, HYAL1, HYLS1, ICA1L, ICAM4, IFITM2, IFNG, IFNLR1, IFT38, IGLL1, IKBKG, IL12RB1, IL17RA, IL1RN,
IL23A, IL34, IL3RA, IL5RA, IL6, ILF2, IMPA2, INAFM1, INHBE, INO80B, INPP4B, INTS3, INTS5, INTS7, IPO8, IQCN, IQGAP1, IRAK2, IRAK3, IREB2, ITGA3, ITGA5, ITGAV, ITGB4, ITPR2,
ITSN2, IVD, JMJD6, JPH2, KANSL1, KANSL3, KAT5, KCNE1, KCNE2, KCNH6, KCNMB1, KCNN3, KCTD19, KCTD4, KIAA0586, KIAA2013, KIF11, KIF15, KIF22, KIF2A, KIF9, KIFC1, KIR2DS4, KLK14, KLK3,
KLK9, KNG1, KNSTRN, KPNA1, KPNA3, KPNA4, KPNA5, KPNA6, KPNB1, KRT10, KRT24, KRT74, KRTAP21-3, L1CAM, LARP1B, LARP4, LARP6, LCE3D, LCK, LCMT1, LCN6, LDHC, LDLR, LDLRAD2, LDOC1,
LEO1, LETM2, LETMD1, LGALS12, LGALS7B, LIMA1, LIMS2, LIN7C, LINC02914, LINGO3, LONP1, LPCAT2, LRCH3, LRFN2, LRGUK, LRRC10, LRRC19, LRRC42, LRRC8A, LSM11, LSM12, LUC7L, LYL1, LYSMD1, LZTS1,
MAK, MAN2B1, MANBA, MAP3K11, MAP3K19, MAP3K3, MAPK14, MAPK15, MAPK3, MAPT, MASTL, MATCAP2, MAX, MBD1, MBD5, MBNL1, MBNL3, MBOAT4, MCCD1, MCM2, MCM4, MCM5, MCMDC2, MEAK7, MED11,
MED12, MED18, MED25, MED28, MED30, MED7, MEF2D, MEIOB, MEIOC, METTL13, METTL14, METTL27, METTL5, MFGE8, MFSD6, MGAT3, MGAT4C, MICAL3, MIIP, MINDY2, MIOX, MIPOL1, MMD, MMP15, MMP26,
MOB1A, MOGS, MORC3, MORN3, MOSPD3, MPDU1, MPLKIP, MPP7, MPZ, MRGPRX3, MROH8, MRPL19, MRPL33, MRPL37, MRPL38, MRPL47, MRPL53, MRPL54, MRPS15, MRPS17, MRPS25, MSH2, MSH6, MST1R, MT1E,
MT1F, MTCH2, MTMR12, MTMR14, MTO1, MTOR, MTPAP, MTTP, MTX1, MUM1, MVB12B, MX1, MXRA5, MYCBPAP, MYCL, MYL10, MYL7, MYO1F, MYO9A, MYOZ1, MZT2B, NAA10, NAA16, NAA40, NAA60,
NABP2, NACA, NANOG, NANOS2, NARF, NAT1, NAV2, NBL1, NBPF3, NCAM1, NCK2, NCOA6, NCOA7, NCR3, NDUFAB1, NDUFAF1, NDUFAF8, NDUFB7, NDUFC1, NDUFS5, NDUFV3, NECAP2, NECTIN2, NEK1, NEK4,
NET1, NEU1, NEUROG3, NF2, NFE2, NFKB1, NFXL1, NHP2, NIBAN3, NICN1, NIF3L1, NIFK, NIP7, NIPAL3, NIPSNAP1, NIT1, NKRF, NLRC4, NLRP12, NLRP2, NLRP7, NLRP9, NME2, NONO, NPAS4,
NPFFR2, NPRL3, NR1H3, NR5A1, NRF1, NRG4, NSUN5, NSUN7, NT5C3A, NT5DC2, NTHL1, NTM, NUCB1, NUDCD2, NUP153, NUP214, NUP62CL, NUP85, NUP98, NVL, NXNL1, OAS1, OCEL1, ODAD4, ODF2,
OGFOD2, OIP5, OLA1, OLIG3, OPN1MW, OPN1MW2, OR10H1, OR2C1, OR3A2, ORM2, OS9, OSBPL11, OSBPL1A, OSGIN2, OSMR, OSTM1, OTUD1, OTUD4, P2RX3, P2RX4, PAFAH1B1, PAIP2, PALS1, PAM16, PANK2,
PAQR3, PAQR6, PARP9, PBX4, PCBD2, PCDHA9, PCDHGA8, PCIF1, PCNA, PCOLCE, PDCD11, PDCL2, PDE11A, PDE4DIP, PDILT, PDK2, PDLIM5, PDLIM7, PDPK1, PEAK3, PEDS1, PEDS1-UBE2V1, PEX1, PEX11A, PEX19,
PGAP1, PGBDF, PGLYRP3, PGS1, PHACTR4, PHETA1, PHF11, PHF5A, PHTF2, PHYHD1, PIAS3, PIAS4, PIGB, PIGU, PIGW, PIK3R2, PIP4K2A, PIP5K1A, PITX3, PJA1, PKD1, PKIG, PKLR, PLAUR, PLEC,
PLET1, PLIN2, PLOD3, PLSCR3, PLSCR4, PLTP, PNKD, PNLIPRP2, PNPLA2, PNPLA5, PNPO, PNPT1, PNRC1, POGLUT1, POLA2, POLE2, POLR2D, POLR2G, POLR3A, POP1, POU2F3, PPARD, PPARG, PPDPFL, PPEF1,
PPEF2, PPIAL4A, PPIAL4C, PPIAL4D, PPIAL4E, PPIAL4F, PPIAL4G, PPIL4, PPM1A, PPM1G, PPP1CA, PPP1R10, PPP1R12C, PPP2R1A, PPP2R2B, PPP4C, PPP4R3A, PPP6C, PRAM1, PRAMEF11, PRAMEF14, PRAMEF15, PRAMEF20, PRAMEF9, PRAP1,
PREPL, PRIM1, PRKAG2, PRM1, PRNP, PROS1, PROX1, PRPSAP1, PRPSAP2, PRR14, PRR23B, PRR30, PRR5, PRSS50, PRSS8, PSEN1, PSKH1, PSMA4, PSMB4, PSMB8, PSMD12, PSMD13, PSMD2, PSMD4, PSMD5,
PTAR1, PTBP3, PTCD1, PTGES, PTGES3, PTGR2, PTGS2, PTP4A2, PTPMT1, PTPN11, PTPN9, PTPRA, PTPRH, PUM1, PURG, PUS1, PVR, PXDC1, PXN, PYCARD, PYCR1, PYGL, QTRT1, R3HDML, RAB13,
RAB14, RAB34, RAB42, RABAC1, RABGEF1, RAC1, RAD23A, RAD9A, RAF1, RANBP2, RANGAP1, RANGRF, RAP2B, RAPGEF1, RAPSN, RASA4, RASAL3, RASGRP2, RASGRP4, RASL11A, RBM19, RBM47, RBM6, RCN2, RDH8,
REC8, REEP1, REG1A, RELCH, REP15, RETN, RFC5, RGL3, RGR, RGS10, RHBDF2, RHOBTB1, RHOV, RIMBP3, RIMBP3B, RIMBP3C, RIPK2, RNASEH2A, RNF122, RNF144B, RNF149, RNF19A, RNF207, RNF4, RNF41,
RNH1, RORC, RP2, RPF2, RPH3A, RPL11, RPL18A, RPL19, RPL23A, RPL24, RPL27A, RPL29, RPL3, RPL31, RPL37, RPL39L, RPL3L, RPL7L1, RPLP0, RPP38-DT, RPS11, RPS27L, RRAGA, RRAS, RRAS2,
RRP1, RRP1B, RTBDN, RTL6, RTL8A, RUBCN, RUSC2, RWDD2A, RYR1, S100PBP, SAA1, SAA2, SAAL1, SACS, SAG, SANBR, SAP30BP, SAT2, SCAF1, SCAF8, SCAMP2, SCFD1, SCIMP, SCN2B, SCN4A,
SCOC, SDHB, SEC14L1, SEC14L4, SEC24C, SEL1L2, SELENOW, SENP5, SEPHS1, SERINC2, SERPINI1, SET, SETDB1, SEZ6, SFTA2, SFXN1, SGCE, SH2D3C, SH2D5, SHBG, SHMT1, SIAH1, SIGLEC11, SINHCAF, SKIC8,
SLAMF9, SLC10A3, SLC11A2, SLC12A3, SLC17A5, SLC19A3, SLC25A25, SLC25A39, SLC26A1, SLC27A4, SLC28A3, SLC35A1, SLC35E2A, SLC35F5, SLC37A4, SLC38A7, SLC38A9, SLC39A14, SLC39A7, SLC41A3, SLC48A1, SLC4A5, SLC67A1, SLC7A6OS, SLC9C1,
SLCO2B1, SLIRP-OT1, SMAD3, SMARCB1, SMARCC1, SMARCC2, SMARCD1, SMARCE1, SMC3, SMG6, SMG8, SMIM11, SMIM12, SMYD5, SNAPIN, SNN, SNRPE, SNRPG, SNRPN, SNTA1, SNU13, SNX4, SORBS1, SP110, SPACA4,
SPACDR, SPART, SPAST, SPDYE1, SPINK6, SPMIP10, SPN, SPOP, SPOPL, SPPL2A, SPRED2, SPRING1, SPRYD4, SPTBN4, SPTLC2, SRARP, SRCIN1, SRI, SRL, SRPK3, SRR, SRSF10, SRSF5, SRSF6, SS18L2,
SSR3, ST6GAL2, ST6GALNAC3, ST8SIA5, STAM2, STARD9, STEEP1, STIP1, STPG1, STPG4, STRADA, STX12, STX3, SUFU, SUGP2, SULT2B1, SUN1, SUN5, SUPT5H, SUPV3L1, SUV39H2, SUZ12, SV2A, SV2C, SWSAP1,
SYMPK, SYNPR, SYP, SYS1, SYT2, SYT3, SZRD1, TAB1, TAF12, TAF13, TAF1L, TAF6L, TARDBP, TASL, TATDN3, TBC1D10C, TBC1D15, TBC1D9B, TBP, TC2N, TCEA2, TCEA3, TCF25, TCP11, TCTN2,
TDRD12, TEN1, TENT5B, TERF2IP, TESMIN, TEX261, TEX28, TEX38, TFPI2, TFPT, TGIF2LX, TGIF2LY, THADA, THAP5, THAP7, THTPA, TICAM1, TICAM2, TIMM17B, TINAGL1, TIRAP, TKTL1, TKTL2, TLE6, TM4SF19,
TMC4, TMC5, TMC7, TMCC3, TMED2, TMED7, TMEM102, TMEM120B, TMEM134, TMEM150C, TMEM169, TMEM170A, TMEM181, TMEM192, TMEM201, TMEM214, TMEM219, TMEM41A, TMEM44, TMEM52B, TMEM53, TMEM70, TMEM72, TMEM91, TMOD1,
TMPRSS2, TMPRSS4, TMX2, TNFRSF13C, TNFSF14, TNS2, TOMM40L, TOMM5, TOR1AIP1, TOR2A, TPO, TPPP3, TPST2, TPT1, TPTE2, TRA2A, TRAF1, TRAF2, TRAPPC6B, TRIB3, TRIM2, TRIM54, TRIM63, TRIR, TRIT1,
TRMT10C, TRNAU1AP, TRPC5, TRUB2, TSHR, TSLIG3C, TSPAN4, TSSK4, TST, TTC1, TTC24, TTC3, TTLL11, TTLL3, TTYH3, TUBA1C, TUBA3C, TUBA3D, TUBA4A, TUBB4B, TULP2, TXN2, TXNDC11, TXNL1, TXNRD1,
TYROBP, UBA2, UBA7, UBAP1, UBE2C, UBE2K, UBE2O, UBE2R2, UBE2V2, UBE3C, UBE4B, UBR7, UBXN1, UBXN2B, UCMA, UCN, UCP3, UGCG, UNKL, UPF1, UPF2, UPF3A, UQCC1, USE1, USHBP1,
USP21, USP29, USP4, USP42, USP50, UTP14A, UTP15, UTS2, VAT1, VAV1, VBP1, VCL, VDAC1, VDAC2, VDAC3, VEGFB, VENTX, VHLL, VMO1, VNN1, VPS35L, VSTM1, WBP1, WBP1L, WBP2,
WDCP, WDR13, WDR35, WDR45, WDR5, WDR70, WDR74, WDR81, WDR83OS, WDR91, WRNIP1, WSB1, XAF1, XAGE1B, XBP1, XIAP, XKR8, YBX2, YIPF3, YME1L1, YTHDC1, YWHAG, YY1AP1, ZBTB11, ZBTB3,
ZBTB43, ZBTB45, ZBTB46, ZBTB7C, ZBTB8B, ZC2HC1C, ZCCHC8, ZDHHC11, ZFAT, ZFP2, ZFP57, ZFYVE1, ZFYVE19, ZMYND11, ZNF114, ZNF154, ZNF155, ZNF185, ZNF197, ZNF253, ZNF254, ZNF257, ZNF324, ZNF365, ZNF37A,
ZNF414, ZNF417, ZNF420, ZNF425, ZNF507, ZNF528, ZNF562, ZNF568, ZNF57, ZNF574, ZNF575, ZNF598, ZNF610, ZNF619, ZNF622, ZNF625, ZNF627, ZNF629, ZNF680, ZNF687, ZNF689, ZNF771, ZNF785, ZNF789, ZNF805,
ZNF837, ZNF841, ZNF844, ZRANB1, ZSCAN10, ZSCAN32, ZSWIM5

Link: http://www.ncbi.nlm.nih.gov/gene/1052
